# PMC6636862-NIHMS1534202-supplement-6.xlsx-PP1 Down-Symbol

Organism: Homo sapiens
Source: Enrichr library Rummagene signatures
Set type: gene sets mined from supplementary tables of open-access papers
Resource: https://rummagene.com/

Labelled down (439):
AADACL4, ABCA6, ABCC4, ABLIM2, ACVR2A, ADAMTS9, ADI1, AGA, AGBL4, AGTR1, AJAP1, AKAP12, ALS2, ANK3, ANKRD33B, ANKS1B, ANO2, ARB2A, ARHGAP10, ARHGAP6, ARPIN, ASAP1, ASB7, ASCC2, ASTN2,
ATP2A3, ATP6V0E2, ATP8A2, BBS9, BIN1, BMPER, BRINP1, BRINP3, BTBD3, BUD13, CACNA1C, CADM2, CADPS2, CAPRIN2, CBLB, CBLN2, CBLN4, CBX6, CCDC125, CCDC190, CCDC91, CCNA1, CD83, CD93, CDC42EP3,
CDCP1, CDH10, CDH13, CDH2, CDH20, CDHR3, CDK14, CDYL2, CEP112, CETN3, CFAP20DC, CH25H, CHD6, CHN2, CHST8, CLDN18, CLEC14A, CLEC4G, CNIH3, CNNM2, CNTN6, COBL, COL11A1, COL4A3, CREB3L2,
CREG2, CRLS1, CRMP1, CSGALNACT1, CSMD1, CSMD3, CST8, CT47A1, CT47A10, CT47A11, CT47A12, CT47A2, CT47A3, CT47A4, CT47A5, CT47A6, CT47A7, CT47A8, CT47A9, CT47B1, CT47C1, CTBP2, CTNNA3, CTNNB1, CYP26A1,
CYP2S1, DCC, DCSTAMP, DDX43, DDX6, DENND1A, DGKI, DHRSX, DIP2C, DKK3, DLC1, DLGAP2, DMD, DNAH9, DPP6, DSCAM, DSE, DUSP26, DUSP29, EDA2R, EDNRA, EEPD1, ELAVL4, ELMO1, ENOX1,
EPC1, EPM2A, ETS1, ETV1, F9, FAM107B, FAM135B, FAM13C, FAM162A, FANK1, FBLN5, FBXO25, FEM1C, FER1L6, FLT4, FMN2, FNDC1, FOXB1, FOXP1, FRMD4A, FRRS1, FUT8, GAD2, GBE1, GCNT2,
GFRA1, GGT1, GGT2P, GGT3P, GGTLC1, GGTLC2, GGTLC3, GHR, GJA1, GLI3, GLUD1, GLUD2, GLYAT, GNA13, GOT2, GPAT4, GPC1, GPR141, GPR156, GPR158, GRAMD2B, GRIA1, GRIA4, GRK5, GRM1,
GTF3A, HAND1, HAO1, HCN1, HDAC4, HEG1, HEPH, HERC6, HHIPL1, HINT1, HMGA2, HOXA1, HS3ST3A1, HS3ST3B1, HS3ST4, HTR1F, HTR2A, IGF1, IGFBP3, IMPG1, INO80D, INPP5A, IRX2, IRX3, ITGAV,
ITPR3, IZUMO3, JARID2, KANK1, KAT6B, KCNAB1, KCNIP3, KCNJ6, KCNMA1, KCTD16, KDM4C, KDR, KIAA1217, KIAA1549L, KIF26B, KIZ, KLF4, KLF5, KLHL35, KRT18, LDLRAD4, LEMD3, LGALS9, LGALS9B, LGALS9C,
LGSN, LHX8, LINGO2, LIPC, LRMDA, LRP1B, LRRIQ1, LRRIQ3, LYPD6B, LYPLAL1, LYZL1, LYZL2, MACROD2, MAD2L1, MAL, MAOA, MAP2K5, MAST2, MC2R, MC3R, MDGA2, MDN1, MEI1, MEI4, MEOX2,
MGAM2, MICU1, MINPP1, MLPH, MMP2, MN1, MTSS1, MUC16, MYH4, NAMPT, NAP1L3, NCAM1, NEK11, NHLRC2, NKAIN2, NOL4, NR2F2, NRXN1, NTN4, NTRK2, NUAK1, NUFIP1, OR13F1, OR1E1, OR1E3,
OR4F16, OR4F21, OR4F29, OR4F3, OR5C1, OR9Q1, OSBPL1A, OSR1, OXR1, PACRG, PALM2AKAP2, PAPLN, PARD3B, PARM1, PCDHA2, PDCD2, PDCD6IP, PDE11A, PDE1B, PDIA5, PHF14, PIEZO2, PIF1, PIPOX, PITX2,
PLOD2, PLPP4, PODXL, POM121L12, POU6F2, PPARGC1A, PPP1R12A, PRDM7, PRDM9, PRKD1, PRKG1, PRKN, PRLR, PRMT3, PROM2, PROX1, PRSS1, PRSS2, PRSS3, PRSS3P2, PTPRD, PTPRN2, PTPRT, RABGAP1, RAD23B,
RAD51B, RANBP17, RANBP2, RASEF, RBPJ, RFESD, RFPL4B, RMDN3, RNF152, ROPN1, ROPN1B, RPS29, RPS6KL1, RRM2, SACS, SALL1, SCNN1G, SDK1, SEMA5A, SEPTIN14, SH3BP4, SHOX2, SIDT2, SIPA1L3, SKAP1,
SKAP2, SLC14A2, SLC25A21, SLC25A36, SLC26A3, SLC4A8, SLITRK1, SLITRK4, SLITRK6, SNTG2, SOD2, SORD, SOX11, SPART, SPATA18, SPOCK3, SPOPL, SRFBP1, SRY, SULF2, SYN3, SYNDIG1, SYPL1, TAAR2, TAB2,
TATDN2, TBC1D1, TBC1D19, TBC1D4, TBL1X, TBL1Y, TCHH, TDP1, TECR, TECRL, TENT2, TERB2, TEX15, TGFBR1, TGIF1, TIAM1, TJP1, TLE4, TMC5, TMC7, TMEM229A, TMEM98, TNC, TNFRSF11A, TP53INP1,
TRAPPC11, TRAPPC9, TRIM69, TRPS1, TSHZ2, TTC39C, TTLL5, TTLL7, TUNAR, UMOD, USP25, USP8, VGLL3, VPS13D, VRK2, VSNL1, VTCN1, WBP1L, WDR45B, WDR72, WWOX, XIRP2, YTHDC2, ZFHX3, ZFPM2,
ZNF184, ZNF420, ZNF445, ZNF486, ZNF506, ZNF679, ZNF703, ZNF722, ZNF735, ZNRF4, ZSCAN30, ZWINT, ZXDA, ZXDB

Study: PMC6636862
